# soluble NSF attachment protein activity (GO:0005483)

Organism: Homo sapiens
Source: miEAA, GO Annotations indirect mature

microRNAs (31):
- hsa-miR-1252-3p
- hsa-miR-126-5p
- hsa-miR-15a-5p
- hsa-miR-15b-5p
- hsa-miR-16-5p
- hsa-miR-195-5p
- hsa-miR-19a-3p
- hsa-miR-19b-3p
- hsa-miR-30a-5p
- hsa-miR-30b-5p
- hsa-miR-30c-5p
- hsa-miR-30d-5p
- hsa-miR-30e-5p
- hsa-miR-342-3p
- hsa-miR-361-5p
- hsa-miR-3646
- hsa-miR-374a-3p
- hsa-miR-374b-3p
- hsa-miR-424-5p
- hsa-miR-4477a
- hsa-miR-4524a-5p
- hsa-miR-4524b-5p
- hsa-miR-497-5p
- hsa-miR-499a-3p
- hsa-miR-499b-3p
- hsa-miR-503-5p
- hsa-miR-5094
- hsa-miR-545-5p
- hsa-miR-646
- hsa-miR-6838-5p
- hsa-miR-944
